Gene set: arachidonic acid secretion
Species: Homo sapiens
Database: Harmonizome dataset GO Biological Process Annotations 2015
Description: The controlled release of arachidonic acid from a cell or a tissue. (Gene Ontology, GO_0050482)
Link: http://amigo.geneontology.org/amigo/term/GO:0050482
Set type: biological process

Genes (14):
DRD4 DRD2 PLA2G5 PLA2G4F ACE PNPLA8 DRD3 PLA2G4A NMUR2 PLA2G1B ANXA1 BDKRB2 NMB KISS1R
